Transcription factor: TET1 (tet methylcytosine dioxygenase 1)
Species: Homo sapiens
Database: DoRothEA, low-confidence levels D and E
Confidence scale: A (highest, curated) to E (lowest, predicted from motifs or co-expression)

Confidence E, positive mode of regulation (247):
HAAO, TNXB, GLT8D2, SEMA4F, ABHD1, FAM78B, COA1, GPX8, GALT, DNMT3B, NOP14, SMIM8, IL17RD, DOK6, OAZ2, RHOJ, IFIT1, C11orf65, TRERF1, MAN1C1, ZBTB37, RAB3A, KLF12, AFG2A, COMMD10,
FBXL2, NID2, KY, ZNF575, FAM86B1, YEATS2, CERCAM, OSGEPL1, RAD54B, PRR4, APLNR, RCOR2, TMEM8B, UTP4, RAVER2, OSBPL7, ARHGEF6, ZRANB3, KPNA5, ZNF257, LRRC27, MAMSTR, MATN2, ANKRD16, CEP78,
DTWD2, ETF1, GNG2, SAMD9L, MYO18A, GLCCI1, TXNRD1, MT1X, DZIP3, STK32A, ADAMTS12, GBP1, TRO, RASGRP3, XKR4, ABHD10, HHAT, ATF7, SLC35A1, CRMP1, MAPK10, GSTM5, CHIC1, CRISPLD1, NUDT6,
MEF2C, CMTM5, CNPY4, WDPCP, SMO, STAU2, MTAP, SARDH, ZFP90, SPICE1, KIAA1328, CCDC28B, CLP1, ARHGEF40, CCDC7, PKNOX2, ANKAR, MPPED2, TTC14, MIPOL1, SCN4B, OGG1, CEP170, CC2D2A, FAM227B,
ZFP14, UBALD2, CCDC152, ZC2HC1A, FURIN, TUB, TRIL, ARHGAP20, OLFML1, CYP46A1, ZNF678, LRRC17, SEMA5B, ATF7IP, SLC25A12, CYP39A1, IGDCC4, SENP7, NREP, DNM1, ABCB9, ASTN2, MMP16, FIGN, IFT172,
MEOX2, LRG1, ZNF518A, MPP1, B3GALNT1, PRELID2, AZIN2, NR3C1, CCDC102B, HLTF, TCIM, BICD1, ZBTB20, IGIP, LUM, NAALADL2, POGZ, ZNF618, PRRG3, MCC, RCBTB2, INTU, NFKBIB, ZNF462, BRD10,
SLITRK5, CCDC180, IFT27, UBA7, PCYOX1L, MATR3, DMGDH, ANKRD36, CREB3L2, MLLT3, ACOX2, EML1, ZNF138, ZNF827, MIR1915HG, CSRNP3, ZNF680, SERPINI1, STAMBPL1, SPATA7, PIBF1, ALDH5A1, SCAI, DBP, C20orf96,
EXTL2, ZNF519, CTPS2, TRIM45, GALNT16, KLRG1, ASXL3, CXCL12, BBS9, ADD3, OPHN1, ATXN2, FGF9, XAF1, ZNF280D, PTPN4, CEP57L1, MINDY4, CPEB1, ANGPT1, CAPN5, DLG4, C1QTNF3, ADAMTS16, ARHGAP15,
SERPINB8, AR, LRRTM4, CPLANE1, ZNF248, ARHGAP12, TMLHE, RPE, ZMYM4, SSPN, GALM, RBM12B, CCDC191, ENPP3, GAB1, INVS, CDK6, NFIB, ESR1, RFLNA, TCF4, SPAG8, FOXK2, RUNX1T1, MPHOSPH9,
CARNS1, SNAPC3, TET2, SPEF2, RPGRIP1L, EPB41L2, PRTFDC1, ZNF445, SRPK2, HPS6, DET1, RASGEF1C, ASIC1, TARBP1, CDIN1, HFE, XYLT2, TBC1D19, NAALAD2, MMP11, KIAA0825, RAB7B
